Organism: Caenorhabditis elegans
Source: Gene Ontology annotations
Aspect: biological process
Evidence codes: IBA biological aspect of ancestor

Genes annotated directly (1):
- sym-4 (WD repeat-containing protein 44): involved in, IBA

GO term: cytosolic ciliogenesis
The process in which an axoneme is exposed entirely or partially to the cytoplasm or by which the cytoplasmic portion is assembled or extended. Cytosolic ciliogenesis can occur following compartmentalized ciliogenesis, in which the cilium is formed within a compartment separated from the cytoplasm.
Identifier: GO:0061824
Parent terms: is a cilium assembly
